# cellular response to BMP stimulus

Organism: Homo sapiens
Source: Gene Ontology annotations
Aspect: biological process
Evidence codes: IDA direct assay; IEA electronic annotation; IEP expression pattern; IMP mutant phenotype; ISS sequence or structural similarity; NAS non-traceable author statement

Any process that results in a change in state or activity of a cell (in terms of movement, secretion, enzyme production, gene expression, etc.) as a result of a bone morphogenetic protein (BMP) stimulus.

Genes annotated directly (26):
- ACVR1 (activin A receptor type 1): involved in, IMP (occurs in liver) PMID:18326817
- ACVR2A (activin A receptor type 2A): involved in, IMP (occurs in liver) PMID:18326817; IMP PMID:19366699
- ACVRL1 (activin A receptor like type 1): involved in, IMP PMID:19366699; IMP (occurs in endothelial cell of lymphatic vessel; occurs in endothelial cell of lymphatic vessel) PMID:19903896
- ADAMTS12 (ADAM metallopeptidase with thrombospondin type 1 motif 12): involved in, IDA (occurs in chondrocyte) PMID:22247065; IEA
- ADAMTS7 (ADAM metallopeptidase with thrombospondin type 1 motif 7): involved in, IDA (occurs in chondrocyte) PMID:22247065; IEA
- BMP2 (bone morphogenetic protein 2): involved in, IMP (occurs in liver) PMID:18326817
- BMP4 (bone morphogenetic protein 4): involved in, IMP (occurs in liver) PMID:18326817; IEA
- BMP6 (bone morphogenetic protein 6): involved in, IMP (occurs in liver) PMID:18326817
- BMP7 (bone morphogenetic protein 7): involved in, IMP PMID:18326817
- BMPR1A (bone morphogenetic protein receptor type 1A): involved in, IMP PMID:18326817
- BMPR1B (bone morphogenetic protein receptor type 1B): involved in, IMP (occurs in liver) PMID:18326817
- BMPR2 (bone morphogenetic protein receptor type 2): involved in, IMP PMID:18326817
- DLX1 (distal-less homeobox 1): involved in, IMP PMID:14671321
- GDF2 (growth differentiation factor 2): involved in, IDA PMID:19366699
- HEYL (hes related family bHLH transcription factor with YRPW motif like): involved in, IEA
- HJV (hemojuvelin BMP co-receptor): involved in, IMP PMID:16604073
- MIR30B (microRNA 30b): involved in, IMP (occurs in valve interstitial cell; has input BMP2) PMID:23968872
- PHOX2B (paired like homeobox 2B): involved in, ISS
- SCX (scleraxis bHLH transcription factor): involved in, IEA
- SFRP1 (secreted frizzled related protein 1): involved in, IEP PMID:16149051
- SMAD4 (SMAD family member 4): involved in, NAS PMID:14687659
- SMAD9 (SMAD family member 9): involved in, NAS PMID:14687659
- SOX9 (SRY-box transcription factor 9): involved in, ISS
- SPINT1 (serine peptidase inhibitor, Kunitz type 1): involved in, IEA
- TMEM100 (transmembrane protein 100): involved in, IDA PMID:22783020
- VSTM2A (V-set and transmembrane domain containing 2A): involved in, ISS

Further genes annotated to more specific terms (48):
ACVR2B, SMAD6, GDF3, MIR21, HFE, HIVEP1, SMAD5, PDCD4, SACK1G, PPARG, USP15, GDF6, LEFTY2, SMAD1, CHRD, BMP8A, ENG, GDF7, BMP5, TGFBR3, AMHR2, RUNX2, SOSTDC1, BMP8B, SCUBE1,
BMPER, SLC39A5, ATF2, NOG, MAPK3, BMP10, USP9X, RGMA, SMURF1, DLX3, SCUBE3, SCUBE2, POU5F1, GDF1, RGMB, MEGF8, USP9Y, LEFTY1, NFIA, TMEM119, DLX5, GDF5, DDX5

Identifier: GO:0071773
Synonyms: cellular response to bone morphogenetic protein stimulus
Parent terms: is a cellular response to growth factor stimulus; is a response to BMP
Child terms with annotated genes: BMP signaling pathway (64)
